Organism: Escherichia coli K-12
Source: Gene Ontology annotations
Aspect: biological process
Evidence codes: IDA direct assay; IEA electronic annotation; NAS non-traceable author statement

Genes annotated directly (2):
- cheY: involved in, NAS PMID:12080332; IDA PMID:21642453
- cheZ: involved in, NAS PMID:12080332; IEA

Complexes and other annotated entities (2):
- Chemotaxis phosphorelay complex CheA-CheY: involved in, IDA PMID:21642453
- Chemotaxis phosphorelay complex CheY-CheZ: involved in, NAS PMID:12080332

GO term: regulation of chemotaxis
Any process that modulates the frequency, rate or extent of the directed movement of a motile cell or organism in response to a specific chemical concentration gradient.
Identifier: GO:0050920
Parent terms: is a regulation of response to external stimulus; is a regulation of locomotion
Regulates: regulates chemotaxis
